# spinal muscular atrophy, Jokela type

Organism: Rattus norvegicus
Source: Alliance of Genome Resources disease annotations
Evidence codes: IEA electronic annotation

A spinal muscular atrophy that is characterized by adult-onset of muscle cramps and fasciculations affecting the proximal and distal muscles of the upper and lower limbs and that has material basis in heterozygous mutation in the CHCHD10 gene on chromosome 22q11.

Associated genes (2):
- Chchd10 (coiled-coil-helix-coiled-coil-helix domain containing 10): implicated via orthology, IEA based on CHCHD10 (Hsa), Chchd2 (Dme), MIX17 (Sce)
- Chchd2l3 (coiled-coil-helix-coiled-coil-helix domain containing protein 2-like 3): implicated via orthology, IEA based on Chchd2 (Dme), MIX17 (Sce)

Identifier: DOID:0081356
Synonyms: SMAJ
Parent terms: is a autosomal dominant disease; is a spinal muscular atrophy
